Organism: Homo sapiens
Source: Enrichr library GO Molecular Function 2026
Set type: genes annotated to a Gene Ontology molecular function
Resource: http://www.geneontology.org/

Genes (9):
- COPS6 (COP9 signalosome subunit 6)
- EIF3F (eukaryotic translation initiation factor 3 subunit F)
- MYSM1 (Myb like, SWIRM and MPN domains 1)
- PSMD14 (proteasome 26S subunit, non-ATPase 14)
- PRPF8 (pre-mRNA processing factor 8)
- COPS5 (COP9 signalosome subunit 5)
- BRCC3 (BRCA1/BRCA2-containing complex subunit 3)
- PSMD7 (proteasome 26S subunit, non-ATPase 7)
- EIF3H (eukaryotic translation initiation factor 3 subunit H)

Set: Metal-dependent Deubiquitinase Activity (GO:0140492)
